Relations of Homo sapiens CCR9 in curated interaction databases, through Pathway Commons

CCR9 interacts with ADGRG1 (IntAct/BioGRID) [PMID 28298427]; AIG1 (IntAct/BioGRID) [PMID 28298427]; CCL25 (DIP/HPRD) [PMID 10229797, 10498628]; CD81 (IntAct/BioGRID) [PMID 28298427]; DGAT1 (IntAct/BioGRID) [PMID 28298427]; G6PC3 (IntAct/BioGRID) [PMID 28298427]; HLA-A (IntAct/BioGRID) [PMID 28298427]; KDELR1 (IntAct/BioGRID) [PMID 28298427]; NEU1 (IntAct/BioGRID) [PMID 28298427]; OSTC (IntAct/BioGRID) [PMID 28298427]; RHBDD2 (IntAct/BioGRID) [PMID 28298427]; SAP130 (IntAct/BioGRID) [PMID 28298427]; SCAMP4 (IntAct/BioGRID) [PMID 28298427]; SPNS1 (IntAct/BioGRID) [PMID 28298427]; SUPT5H (HPRD) [PMID 16169070]; TMC6 (IntAct/BioGRID) [PMID 28298427]; TRPM4 (IntAct/BioGRID) [PMID 28298427]; TSPAN7 (IntAct/BioGRID) [PMID 28298427]; TTYH1 (IntAct/BioGRID) [PMID 28298427]; YWHAE (IntAct/BioGRID) [PMID 28298427].